gap junction channel activity involved in AV node cell-bundle of His cell electrical coupling
Gallus gallus, Gene Ontology annotations

A wide pore channel activity that enables a direct cytoplasmic connection from an AV node cell to a bundle of His cell. The gap junction passes electrical signals between the cells contributing to cardiac conduction.

Identifier: GO:0086077
Synonyms: gap junction channel activity involved in atrioventricular node cell-bundle of His cell electrical coupling
Parent terms: is a gap junction channel activity involved in cardiac conduction electrical coupling
Aspect: molecular function
Evidence codes: IEA electronic annotation

Genes annotated directly (2):
- GJA5 (gap junction protein alpha 5): enables, IEA
- GJC3 (gap junction protein gamma 3): enables, IEA
